# ZNF480 (zinc finger protein 480)

Organism: Homo sapiens
Source: ChEA3 tissue library, ovary
Content: genes co-expressed with the factor in samples of this tissue

Co-expressed genes (300):
ZNF611 PHKA1P1 PPP1R3C CPQ HSP90AB7P AC005822.1 NANOGP1 SYT14P1 MTND1P29 PTMAP6 RP11-457K10.2 TRBVA SLFN12L RP11-185N2.1 RP3-437C15.1 CTD-2593A12.4 OR5AP2 RP11-351I21.7 RP11-420H19.2 SMIM8 FAM90A22 RP11-795H16.2 TRBV5-2 RP11-266K4.1 KLHL38
ST13P20 CTD-2012J19.1 AC006427.2 AC006116.22 RP4-635A23.4 RP11-271C24.3 FMO8P SDCBPP1 SPATA6L RPL22P11 RDH8 ZRSR2P1 NMNAT1P5 HMGB3P27 RP11-687F6.4 AMER3 CTAGE9 POGLUT2P1 RPL19P18 MTND5P28 ACMSD GUSBP5 CTD-2013N17.1 LA16C-60G3.8 RP11-535M15.2
DPPA2P4 NKAP FRG2C RP11-2H8.4 HSPD1P9 AC005251.3 DNAJC17 RNF5P1 CHRND ZNF415 RP11-346M5.1 RPL5P14 RPS6P2 RP11-334E6.2 SNX25P1 PRELID2 BANF2 DRC3 HSPE1P10 RP11-690C23.5 SETP9 LTV1P1 TMEM132D NPHP1 NAT8
PTMAP3 HTRA4 NDUFB5P1 LEP SLC24A2 EXOC1 ZNF836 FAM184A PCDHGB6 ALG1L8P ZNF169 EVC2 ANGPTL1 STMN4 ZNF121 AC073264.10 ARHGAP42P4 RP11-357G3.2 ZNF736 GFAP RP11-894J14.5 RP5-1198O20.5 RBM44 ZNF559-ZNF177 TPH2
UBE2Q2P10 OR2A2 NDUFAF6 RP11-211A18.2 MTX2 PSPC1P1 PAXIP1 ALG1L6P ZNF630 WDR70 GRIK1 RP11-694O4.1 USP8 SUDS3 BRAFP1 CCDC54 DUSP11 SP1 NMD3P1 RPL23AP87 AC013470.8 RP11-668G10.2 GOLGA2P3Y RP11-291L19.1 AC004945.1
FAM124B NLRP8 RPL23AP81 ALG14 RP5-1121H13.1 RP11-567M21.3 FAM161B HLA-T RP11-196I18.3 RP11-46A10.6 TMEM170A KCNIP2 AC012501.3 GAN S100PBP DR1 TSNAXIP1 THAP6 ZYG11B SEPHS1P1 RP11-340I6.6 ZNF808 RP11-989E6.11 CFAP418 EDA
NPM1P6 USP17L7 ZBED5 WI2-89927D4.1 CTA-313A17.3 AS3MT SIN3A FAM135A PDLIM1P4 OR7E94P ZFP37 FAM90A13 SPMIP8 LRRN4CL CTB-134H23.3 ADAM32 DTD2 RP11-307A17.2 CRMP1 SLITRK1 STAG3L4 FAM86EP FRG2 USP33 RAP2C
FAM90A4P RP11-404P21.8 RP11-305M3.2 RAB3GAP2 ACR IL12RB2 FAM90A14 PTPRZ1 SAMD9 TARS3 P2RY8 FAM90A8 FAM90A18 FAM90A19 FAM90A3 RP11-216N14.7 RP11-451O13.1 AKTIP ITGB3BP ATP5F1AP7 FAM90A5 GOLPH3L KLB FAM90A9 FGF10
GMFB RNPC3 UBE2Q2P16 GS1-124K5.2 FAM90A16 CABLES1 SLC2A3P4 ZNF432 SHPRH GPR157 RBBP6 FAUP1 NUP85 USP17L21 SLC28A2 RP11-411B10.4 ZNF600 RNF217 CCDC90B RP11-624J6.2 FAM47E EPC1 RUFY2 BCAP31P1 GLP1R
UGGT2 TBC1D8B TMEM182 OPHN1 RP11-651P23.4 TMEM106B TXK CNTN4 ODF2L RP11-363H12.1 NOPCHAP1 HELB USP17L24 USP17L25 USP17L26 RASGRP3 VCPIP1 USP17L16P U2AF1L4 ZNF33B CTC-543D15.1 RP11-23J18.1 RAB33B AC012512.1 ELOA3BP
TPRXL ATP1B4 ZNF487 ZFP69 ZNF304 ZNF66 PABPC1P11 DNTTIP2 ASB3 AC115115.4 RPSAP36 USP17L14P ZBTB8A RP3-341D10.1 AC027612.1 LRRC19 AP004289.1 TIGD1 RP11-14J7.7 RP3-525L6.2 ORC2 PACRGL AC092646.2 RP11-38O23.4 RETREG3
LL0XNC01-131B10.2 CASR WWP1P1 BOD1L1 ZNF718 PPP1R11 SAR1A RP11-297L17.6 AC016691.2 RP11-1360M22.10 CBLB UCMA OR56A4 SGTB OR5J1P RP11-2J18.1 LARP7 OR7E105P ZNF343 ZNF181 RP11-434D12.1 MYMK RAD17P1 RP11-325M4.2 RP11-478L17.1
